Organism: Homo sapiens
Source: miEAA, miRWalk GO mature

microRNAs (4):
hsa-miR-26b-5p, hsa-let-7b-5p, hsa-miR-7-5p, hsa-miR-335-5p

microRNA set: GO0031640 killing of cells of other organism
